Pseudolarix amabilis: curated Gene Ontology annotations
Source: UniProt-GOA
Evidence codes: EXP inferred from experiment

alpha-bisabolene synthase activity (molecular function, GO:0052681)
- TPS5 (Alpha-bisabolene synthase): enables, EXP PMID:28096378
